Gene set: Nuclear Envelope in Cell Division
Species: Homo sapiens
Database: Enrichr library Elsevier Pathway Collection
Set type: genes taking part in a curated pathway
Resource: http://www.transgene.ru/disease-pathways/

Genes (21):
LBR, LEMD3, EMD, LEMD2, ZNF239, LMNA, LMNB1, SYNE2, NPM1, NUP153, BANF1, AKAP1, LMNB2, RB1, NRM, CBX5, TMPO, PLEC, TOR1AIP1, SREBF1, SYNE1
